Organism: Homo sapiens
Source: Harmonizome dataset GeneRIF Biological Term Annotations
Set type: biological term
Association: gene-biological term associations from literature-supported statements describing functions of genes
Measurement: association by literature curation

Genes (499):
MIR222, GSTP1, ITGB6, CXADR, SNTA1, HPSE, DEF6, VEGFA, MMP26, SOCS2, CD151, HNF4A, PNLIP, MCM2, S100A8, MAP9, PPP1R3A, ANO7, TFE3, NOS1, FOXA1, GP1BA, CASP9, RMDN3, GSC,
NKX2-1, CASP2, FOXM1, GATA1, BRAF, TET3, PRKAR1A, IL2RB, HEXB, EZH2, SDHB, SLC2A1, CDH1, CASR, TFPI2, CPA1, SUV39H1, CD276, SATB1, CTNNB1, ABCC11, PTH1R, KRAS, OSM, MIR148A,
POU5F1, GRIA2, CD14, ADIPOQ, TLR4, MIR372, PTGS2, MIR199A1, FOXC2, TKTL1, BIRC5, DROSHA, ANXA2, NME1, ASXL1, DOCK2, PTK6, RECQL, STAT5B, UCHL1, CLDN18, TGFB1, PKM, TM9SF4, HOTAIR,
LAMC2, GLG1, BMX, JAK3, CLDN11, TET1, SP100, MASP2, SRC, ETS2, SELE, CTSL, TP73, ONECUT1, MGAT5, MIR19A, SETDB1, MMP1, TK1, TRAF1, CD27, ARHGDIB, TWIST1, CDC73, VCAM1,
PLCB2, TOB2, TIMP3, PCDH17, HOXC9, PHB2, TNFRSF14, TET2, NEU3, OTUD7A, SDCBP, KRT19, PTK2, HSPA9, TNXB, MCAM, CLDN1, TUBB6, CBX5, GNL3, MCL1, RBL2, NEU4, PDPN, CXCR4,
TNFSF14, JAK2, CD274, S1PR1, MIR134, DPP4, CEACAM1, ATF3, SKP2, GDF1, CD44, POLR3D, MIR494, HLA-G, MET, CASP5, GNAS, SLC5A1, CDKN2A, MMP2, LCN2, MIR148B, EGFL7, KIT, FGFR4,
BSG, HSPB1, RHOD, CSNK2B, IGFBPL1, FHL2, TERT, PROKR1, EGFR, MAP2K4, SFRP1, DOCK8, FN1, MAPK1, FCGBP, CTSD, IGF1, SRSF3, IL2RG, DLG1, EPOR, ZBTB7A, AKT1, SMAD7, ID1,
HMGA1, MIR21, SPDYA, NANOG, BCL2, RACK1, RAD51, RELA, KCNH2, MBL2, SNAI1, RAP1A, ODC1, RUNX2, FGFR1, RTN4, FXYD3, APEX1, BMP2, NUAK1, SERPINA1, CCNA2, YAP1, MIR221, MIR203A,
MKI67, IL2, TNFRSF6B, LGALS3, MELK, CCL5, LGALS1, S100A9, VHL, CFL1, PLXNB1, IGF2, CLDN3, PODXL, CBX1, S100A4, CHI3L1, CDC42, PROKR2, FAP, COL18A1, HSF1, ALK, NPM1, HRH2,
CX3CR1, MITF, PRCC, MIR497, MGMT, HSPA1A, SMARCA5, NOTCH1, RBP1, OCIAD2, CCL3, PCGF2, KCNMA1, RAD9A, SERPINE1, BMI1, ADM, RRAS2, HMGA2, NPSA, B3GNT2, NUCLEOLIN, SEMA4D, MIR296, S100A6,
AKAP12, EPHA2, YWHAE, IL6, MTA1, SPINT1, CASP8, CDH13, FCGR3A, PCA3, EGR1, MIR195, IL10, KMT2A, CDKN1A, HDAC1, MIR1-1, SLC3A2, PPP2R5C, PRKAR2A, MLH1, EVL, YWHAQ, RAD51B, PROK1,
PCDH10, ITGB1, TNF, PTCH1, NRAS, PAX6, TRG, ITGAV, SERPINF1, ITGA5, KDR, HRAS, TP63, ABCG2, NFKB1, MIR3651, TGFB2, CD99, SIRT2, ZFHX3, AURKB, TRAF2, KCNA5, ESR2, HMGB1,
WT1, CYP3A4, F10, ROCK1, CSF1, GJA1, TPI1, RAP1GAP, AGTR2, TOP2A, MAPK3, BRCA2, IGF1R, HK3, SKI, TLR9, PROK2, HSPA1L, DNMT1, ABL1, PRKCD, IGFBP3, EDNRB, LPCAT1, TNFSF10,
TACSTD2, BCL10, CXCL8, AGTR1, MUC1, CTSB, CSNK1A1, HMG20B, LOX, CD9, MIR7-1, NDUFA13, CCL18, MIR145, MIR186, MIR130A, CIP2A, PLK1, SCRIB, MUC4, BIRC3, POLR3A, FLI1, TNC, CD34,
SNAI2, LDHA, MORC3, PRKCI, MT1G, NEU1, IQSEC1, ESR1, ATM, MYCN, AURKA, AVEN, ULK1, CD24, PTHLH, GLO1, BRCA1, CARD11, CENPF, SDC2, NEUROD1, CDH17, RHOA, TRO, APC,
KLF13, ITGA6, KRT17, AQP1, ANXA1, CDKN1B, GSTM1, FCN1, FLT1, TIMP1, MYC, DDX3X, SOD2, RTN4R, SDC1, NRP1, TIMP2, IL22, EBAG9, CARD10, MIR520D, MCM3AP, MALT1, TSPO, APAF1,
MAGEC2, GDF15, SLC7A5, PCNA, HIF1A, MIR34C, IL33R, STMN1, SPARC, SPARCL1, MIR34A, SQSTM1, ZNF217, FADD, CASP3, WFDC2, YWHAB, DNAAF4, PTPN11, OCIAD1, E2F2, TLX1, SOX2, LGMN, FGFR3,
SPP1, NOS2, CDH2, MUC16, SLC16A1, KLKP1, PAG1, GBA1, TBX5, MMP7, RIN1, ITPA, PRND, GSTT1, MBD4, NES, TP53, ICAM1, PPARG, DICER1, KLF4, CD82, IL2RA, CLDN4, JAG1,
KRT18, PTEN, MSH2, ARF6, CARD9, CRKL, NEWENTRY, PTPN1, NUS1, MSX2, AKT2, BIRC7, PRDM1, UPK3A, SMAD4, ERBB2, SMO, PROM1, CST3, MIR155, IL4, TFPI, BLNK, MIR27B, CCND1,
HEXA, TNFSF13B, PIK3CA, STAT3, GATA2, PIM1, SPHK1, CTAG1B, ADGRG1, YWHAZ, THBS1, MMP9, IGFBP1, CSK, BMPR2, PLAUR, KCNA3, CYP19A1, CCL2, ABCB11, NCAM1, STK11, CTLA4, ARHGAP35

Set: malignancy
